abnormal penile bone morphology
Mus musculus, Mouse Genome Informatics, Mammalian Phenotype annotations of single-gene genotypes

any structural anomaly of the unique bone located in the glans penis of most mammals except humans; it is used for copulation and varies in size and shape by species

Identifier: MP:0009103
Synonyms: abnormal baculum; abnormal os penis; abnormal penis bone
Parent terms: is a abnormal glans penis morphology
Child terms with annotated genes: small penile bone (2)

Genes whose perturbation gives this phenotype (1):
- Hoxa13 (homeobox A13): Hoxa13<Hd>/Hoxa13<Hd> PMID:10569982

Further genes annotated to more specific terms (1):
- Kctd13 (potassium channel tetramerisation domain containing 13)
